DNA damage response
Homo sapiens, Harmonizome dataset WikiPathways Pathways 2024

Link: https://www.wikipathways.org/pathways/WP707.html
Set type: pathway
Association: protein-pathway associations from curated pathways
Measurement: association by literature curation

Genes (69):
- RPA2 (replication protein A2)
- RAD9A (RAD9 checkpoint clamp component A)
- E2F1 (E2F transcription factor 1)
- PRKDC (protein kinase, DNA-activated, catalytic subunit)
- CHEK2 (checkpoint kinase 2)
- RFC1 (replication factor C subunit 1)
- MDM2 (MDM2 proto-oncogene)
- GADD45B (growth arrest and DNA damage inducible beta)
- AKT1 (AKT serine/threonine kinase 1)
- APAF1 (apoptotic peptidase activating factor 1)
- SFN (stratifin)
- BAX (BCL2 associated X, apoptosis regulator)
- RAD17 (RAD17 checkpoint clamp loader component)
- CCND1 (cyclin D1)
- RAD51 (RAD51 recombinase)
- CASP9 (caspase 9)
- DDB2 (damage specific DNA binding protein 2)
- TNFRSF10B (TNF receptor superfamily member 10b)
- ATM (ATM serine/threonine kinase)
- CCNE1 (cyclin E1)
- GADD45A (growth arrest and DNA damage inducible alpha)
- CREB1 (cAMP responsive element binding protein 1)
- RAD50 (RAD50 double strand break repair protein)
- ATRIP (ATR interacting protein)
- CCNB1 (cyclin B1)
- CDK4 (cyclin dependent kinase 4)
- CCNE2 (cyclin E2)
- CDK5 (cyclin dependent kinase 5)
- HUS1B (HUS1 checkpoint clamp component B)
- CCND3 (cyclin D3)
- PIDD1 (p53-induced death domain protein 1)
- CDC25C (cell division cycle 25C)
- CDKN1B (cyclin dependent kinase inhibitor 1B)
- TP53AIP1 (tumor protein p53 regulated apoptosis inducing protein 1)
- H2AX (H2A.X variant histone)
- SESN1 (sestrin 1)
- RAD52 (RAD52 DNA repair protein)
- ATR (ATR checkpoint kinase)
- RB1 (RB transcriptional corepressor 1)
- CDK1 (cyclin dependent kinase 1)
- CASP8 (caspase 8)
- FANCD2 (FA complementation group D2)
- TLK1 (tousled like kinase 1)
- BBC3 (BCL2 binding component 3)
- CDK2 (cyclin dependent kinase 2)
- SMC1A (structural maintenance of chromosomes 1A)
- CCNB2 (cyclin B2)
- CHEK1 (checkpoint kinase 1)
- CCNB3 (cyclin B3)
- BRCA1 (BRCA1 DNA repair associated)
- ABL1 (ABL proto-oncogene 1, non-receptor tyrosine kinase)
- CASP3 (caspase 3)
- NBN (nibrin)
- CDC25A (cell division cycle 25A)
- PML (PML nuclear body scaffold)
- CDKN1A (cyclin dependent kinase inhibitor 1A)
- CDK6 (cyclin dependent kinase 6)
- MYC (MYC proto-oncogene, bHLH transcription factor)
- FAS (Fas cell surface death receptor)
- BID (BH3 interacting domain death agonist)
- TLK2 (tousled like kinase 2)
- CYCS (cytochrome c, somatic)
- PMAIP1 (phorbol-12-myristate-13-acetate-induced protein 1)
- TP53 (tumor protein p53)
- MRE11 (MRE11 double strand break repair nuclease)
- CCND2 (cyclin D2)
- RRM2B (ribonucleotide reductase regulatory TP53 inducible subunit M2B)
- GADD45G (growth arrest and DNA damage inducible gamma)
- RAD1 (RAD1 checkpoint DNA exonuclease)
